Gene list: Endocarditis
Species: Homo sapiens
Database: Harmonizome dataset DISEASES Text-mining Gene-Disease Association Evidence Scores 2025
Description: A heart disease involving non-infectious inflammation of the endocardium (inner layer of the heart).. Inflammation of the inner lining of the heart (ENDOCARDIUM), the continuous membrane lining the four chambers and HEART VALVES. It is often caused by microorganisms including bacteria, viruses, fungi, and rickettsiae. Left untreated, endocarditis can damage heart valves and become life-threatening.|Inflammation of the endocardium. (Experimental Factor Ontology, EFO_0000465)
Set type: disease
Association: gene-disease associations from automated text-mining of biomedical literature
Measurement: association by text-mining

Genes (655):
CRP, ALB, ERV3-1, ERVFRD-1, F2, PPP3CA, F3, ERVW-1, FN1, IL6, PRTN3, NPPB, HSPD1, TNF, IL1B, GPT, VWF, MTM1, SERPINH1, ACE, CD4, PLGLB1, GUK1, NUCB1, TLR2,
MPO, CAMP, IFNG, IL10, CXCL8, MATK, SETBP1, PLAT, PLK4, PLG, C3, PIK3C2A, LTF, TLR4, IL1A, CKB, CKMT2, CKMT1B, CKM, ELN, SRA1, INS, HSPE1, TNNI3, IL17A,
CD8A, SERPINC1, GP1BA, FUT2, CLPP, TPI1, HP, NR4A1, SELP, APOH, DMBT1, MYOM2, MSRA, VTN, EDNRB, GPT2, ITGA2B, ATP4A, ATP12A, TMEM131, PDZK1IP1, CCL2, ANKRD54, MYD88, IL4,
JPH2, SLC6A7, REN, FBN1, RAD51, UBAC1, IL2, BTNL2, SPX, IL18, GUCY2D, SELENOO, TGFB1, CSF3, TBL1X, PXDN, CLPX, PXDNL, GLS2, MAS1, DEFB103A, ICAM1, ACR, PF4, CDK2AP1,
FBL, MSRB1, HTRA1, CSF2, CBS, ELANE, VIM, EPHX2, CD68, FCGR2A, GAPDH, ADAMTS13, CD248, SELENOK, MB, MYH14, NR3C2, LAX1, TLR9, SYNJ2BP, EXOC1, ACE2, IL24, MSRB2, CASP1,
ADCY10, VCAM1, TNNT2, R3HCC1L, NOD2, TTR, C1QBP, F7, MUC7, TLR1, DEFB4A, CTRB2, LGALS3, ITGAM, CTRB1, KRT10, MMP9, FIP1L1, THBD, PTPN13, TLR6, PTPRC, TXNDC12, SRR, TLR5,
CCL5, IL5, SELE, EPHA4, CCL3, CXCL1, SERPINF2, AGT, EPRS1, GATA5, PF4V1, ADAM10, CYP3A4, NFKB1, CTSG, AZU1, IFNA1, CYP2C9, LBP, SERPINE1, NPPA, CXCL10, NOD1, C5AR1, BPI,
NLRP3, NDUFA9, RNASE7, IL22, FCGR3B, FCGR3A, ITGB2, PECAM1, EPO, HLA-DRB1, SLC11A1, LAMP1, TARS1, PRG2, LCN2, TRIM21, IL13, MBL2, SELENON, DFFA, LYPD4, DEFB1, SCGB1A1, OXA1L, CAVIN2,
IFNB1, DEFA1B, GP6, CCL4, TIMP1, EDN1, DUSP5, SEC11C, P2RY12, MMEL1, CD86, SELL, CTSH, FPR2, CLPB, CDC27, BCKDHA, CTSD, NOTCH1, DNAJC28, TLR3, ACTB, PTGS2, ENO1, TNFSF11,
CLASRP, FLNA, CEACAM8, CDAN1, EDNRA, PACC1, PPBP, MMP8, AVP, CD19, CST3, KRT4, GALE, C4A, KNG1, CCDC6, CEACAM5, C5orf46, SPEG, PLXDC1, FCGR1A, MME, JUN, PADI4, SELPLG,
SPP1, GUSB, STAT3, SUCO, CD34, HTN3, TLR7, C4B, CASP3, ITGAX, TJAP1, SUCLG2, AIM2, FOXP3, CYP2C19, DENND2B, PTH, CTSS, CD80, ADA, GRPEL1, CCL20, CNMD, PYDC1, OXT,
IBSP, CDH1, DCD, KCNIP1, OCLN, PPIG, COX18, ITGB3, CCR5, DNAH8, SEC11A, C5, CFH, CTNNB1, IFNA2, DHRS2, OGA, CHD7, POMC, AKT1, APOA1, CD40, SAA1, WDR7, RASD2,
AQP9, ANXA5, TNFRSF1A, CD163, BCL2, GCNT2, GSDMD, SNRNP70, MAEA, APOB, GATA4, DCHS1, ATP6V1D, MTHFR, MPLKIP, TNFRSF11B, CD40LG, CYBB, RUNX2, GNPTAB, TJP1, CFP, DERA, GPI, EFS,
DSG1, OPRM1, JAK2, GK2, THRA, NKX2-5, IL1R1, CTSB, BMP2, BRD3, GCAT, TIRAP, GK, CHML, STAG1, SAA2, IFNA17, DEFB4B, ITGAL, HLA-B, HPR, APOE, PCSK6, CXCL2, PABPC1L,
CYCS, AMY1B, BGLAP, CS, LGALS1, DHFR, IRAK4, PIGW, HAMP, MTOR, ADM, MATN1, SERPINA1, SDCBP, DHFR2, PRF1, TREM1, AGR3, SERPINF1, HPX, HTATIP2, VPS11, PDGFRA, GTPBP1, FGB,
FAM3B, PGLYRP1, PIK3CG, REG3G, RAB5A, IFNA13, TGFBR1, ODC1, PIK3CD, LIAS, TGFBR2, FFAR2, MMP2, IFNA6, TFPI, NLRC4, TECRL, PIK3CB, ZDHHC4, NECTIN1, LY96, NEU1, IFNA8, IFNA10, HMGB1,
IFNA5, VDAC1, NOS3, GP9, PTAFR, CYP51A1, IFNA16, CALM3, IFNA21, IFNA14, IFNA7, SCARF1, AQP7, CLEC7A, PIK3CA, F8, IFNA4, ACTA2, RO60, RPL7, PPP3CB, SRC, TP53, HABP2, S100A8,
ENTPD8, SENP8, ENTPD3, REL, SFTPA2, CD46, CCR2, PEX19, B2M, EEF2, MMP1, SDHA, CALML5, STAT1, F9, CALML3, CD55, GLB1, AMY2B, CALML6, CALML4, HEPH, DNAJA2, LEP, CD274,
FEZF1, TBX5, C5AR2, FGA, RNASE3, SLC7A14, TYRP1, AMY2A, MUC5B, ATIC, EPX, CSF1, MC3R, CD36, RNASE2, CDH5, CDR2, FGF2, EGF, TIMP2, FCER1G, SDC1, DLAT, PRG4, REG4,
MAPK3, SCN5A, FOS, CXCL9, PALMD, IL15, CD63, COX20, CD59, NCAM1, OPRD1, IRAK1, ARG1, KLK3, LAP3, C1S, COL3A1, LAMP2, PGLYRP2, CXCR2, MUC2, EGFR, TNFRSF10A, ORM1, SLC9C1,
IL3, SYK, ST8SIA2, APP, SCARB1, BGN, CCL11, STX2, LPO, SOX3, REP15, CPB1, CXCR4, ENG, MDH2, GCG, GLS, IARS2, LTA, NOS2, HMGCR, HAVCR1, SST, ESX1, CASP8,
SLCO6A1, NDNF, CD44, F2R, LPP, CTTNBP2, FGF7, VKORC1, LAMTOR5, MYBPC3, SCARB2, MAOA, TGFB2, TMPRSS2, ORM2, CD83, PDE6B, FCGR2B, KIT, CTLA4, TRAF6, CFB, CARD9, S100A11, CYP1A2,
ACTA1, TLR8, TNFRSF25, CD28, TBX20, CFTR, LDHAL6A, ITIH4, CDH17, WDR83OS, VAPA, HTN1, RIPK2, ROBO4, SCIN, DPP4, CLDN1, NFKBIA, SERPING1, DCN, GUF1, FLG, MECR, AGTR1, FOSB,
CFI, GALK1, GOLPH3, PTX3, F10, JMJD6, MAMDC4, S100A7, ALPI, RYR2, CFHR5, CLDN7, CD82, MRRF, CD2, NANP, LDHAL6B, LIPI, CCK, GFM1, CD69, CTRL, IL7, MYH11, IL6R,
ADAMTS19, KCNE1, FAM120C, ALPL, FLG2, PTPN11, MMP3, THPO, SFTPA1, ENGASE, SLC5A2, CP, FGF4, CCL23, A2M, IRF3, P2RY1, IL33, SLC2A1, KCP, H6PD, SAA4, TMEM11, CD38, F11,
ANKRD46, KLK4, CD209, SHMT2, CXCL5, SP3, PPP1R8, RAB24, GJA1, CGAS, IL1RN, LDHC, AFP, BLNK, CWC15, KCNH2, C1R, DNASE1, SSB, ANXA4, FGF18, CASP4, TBX1, FGF16, MYH6,
ADIPOQ, FGF20, FGF8, TRPT1, FGF17
